Gene list: mammary gland non-lactating
Species: Mus musculus
Database: Enrichr library Mouse Gene Atlas
Set type: genes expressed above or below average in a tissue or tissue sample
Resource: http://biogps.org/downloads/

Genes (201):
1110002E22Rik, 2310002L09Rik, 2310015K22Rik, 2310040G24Rik, 2310045N14Rik, 3000002C10Rik, 4930513N20Rik, 5730419F03Rik, A830052D11Rik, A930018M24Rik, Aamdc, Abcc9, Acta1, Actn2, Actn3, Acyp2, Adss1, AI426330, AI452195, AI464131, Ak1, Aldoa, Alpk2, Alpk3, Amotl1,
Ampd1, Angptl1, Ankrd2, Apobec2, Areg, Arrdc2, Art1, Asb12, Asb5, Asb8, Asph, Atcayos, Atp2a1, AU022084, BC024814, Bin1, Ca3, Cacna1s, Cacna2d1, Casq1, Cavin4, Cfl2, Ckm, Cmya5, Cobl,
Col5a3, Crhr2, Crip3, Csde1, Csrp3, Cuedc1, D830039M14Rik, Ddit4l, Des, Eno3, Fbxo32, Fhl1, Fitm1, Flnc, Fxr1, Fyco1, Fzd9, Golga4, Gyg1, Gys1, Hhatl, Hjv, Hoxc9, Hspb2, Hspb6,
Ip6k3, Irs1, Itgb1bp2, Jsrp1, Kcna7, Kif1b, Klhl40, Klhl41, Ksr1, Ldb3, Lmcd1, Lmod3, LOC100504883, LOC100504898, LOC100505026, Map3k20, Mief2, Mllt3, Mss51, Myadml2, Mybpc1, Mybpc2, Myf6, Myh1, Myh2,
Myh4, Myh7, Myl1, Mylk2, Mylpf, Myom1, Myom2, Myom3, Myot, Mypn, Ndrg2, Neb, Neu2, Nfic, Notch3, Nrap, Pacsin3, Pde4dip, Pdk4, Pdlim3, Pdlim5, Pdlim7, Pfkm, Pgam2, Pgm2,
Phf2, Phtf2, Pkia, Plin4, Ppp1r27, Ppp1r3c, Ppp2r3a, Prkaa2, Prlr, Pspn, Pvalb, Pygm, Rtn2, Ryr1, Sar1b, Scn1b, Scn4a, Sgcg, Slc25a12, Slc2a4, Smpx, Smtnl1, Smtnl2, Smyd1, Snorc,
Snta1, Speg, Srl, St3gal6, Stac3, Stat5b, Stc2, Stim1, Styx, Styxl2, Sync, Synpo2, Synpo2l, Sypl2, Tacc2, Tbc1d4, Tcap, Tead1, Tmem109, Tmem182, Tmem38a, Tmem38b, Tmod1, Tmod4, Tnnc2,
Tnni1, Tnni2, Tnnt1, Tnnt3, Tob1, Tpi1, Tpm1, Tpm2, Tpm3, Trdn, Trim54, Trim63, Ttn, Tubb4b, Uaca, Ube2b, Ube2d1, Ube2r2, Ugp2, Ulk2, Usp13, Vgll2, Vldlr, Xirp1, Zfp106,
Zfp385a
